lymph node
Homo sapiens, TISSUES (Jensen lab), knowledge channel; confidence from 1 to 5

Any of the rounded masses of lymphoid tissue that are surrounded by a capsule of connective tissue, are distributed along the lymphatic vessels, and contain numerous lymphocytes which filter the flow of lymph.

Identifier: BTO:0000784
Parent terms: is a lymphoid tissue; is a endocrine gland; part of immune system
Child terms with annotated genes: dendritic cell (88)
Aspect: BrendaTissueOBO

Genes annotated directly: confidence 4, UniProtKB-RC (232):
AASDHPPT, ACAD11, ACAD9, ADAM19, ADAM28, ADPGK, AGTPBP1, AKIP1, ANKRD36C, ANKRD46, ANTXR2, AP1S2, APOL6, ARHGAP9, ARMC1, ATAD2, B2M, B4DLE8_HUMAN, BANK1, C1RL, C3orf38, CAMK2N2, CAPN2, CARF, CCL18,
CCL22, CCNA1, CCT3, CD96, CDC50A, CDCA7, CHD8, CHTOP, CLEC7A, CMC2, COL6A6, COMMD3, CPAP, CPSF2, CRLF2, CRYBG3, CTLA4, CYYR1, DAPP1, DDIT4L, DEDD, DEF6, DENND1C, DENND4C, DERL2,
DGAT2, DHX40, DIS3, DNAH6, DOCK8, DSTYK, DUSP22, EEF1AKMT2, EHMT1, EIF2B3, EIF3M, ELMOD3, ENY2, ERLIN1, ERLIN2, ESF1, EXOC2, FAM156A, FAM156B, FAM162A, FAM24B, FAT4, FBXO8, FCAMR, FCRL1,
FCRL2, FCRL3, FCRL4, FCRL5, FNDC1, FUNDC2, FXYD6, GAB3, GIMAP8, GINS2, GLIPR1L2, GNG2, GOLT1B, GPR107, GPR18, GSAP, GSTK1, HAS1, HELQ, HERC6, HMCES, HNRNPLL, ICMT, ICOSLG, INTS10,
IRF4, ITPR1, JAML, JCAD, KCNN4, KGD4, KLHL4, KRT19, LAMTOR3, LARP7, LILRB2, LRRC25, LSM1, LTF, MADCAM1, MBTPS1, METTL5, MICALL2, MPHOSPH8, MREG, MRPS15, MS4A4A, MS4A6A, MS4A7, MSANTD4,
MSL2, MTERF2, MTIF3, MYD88, MYH14, MYNN, NEK9, NFKBIA, NOMO2, NPHP3, NRBF2, NSD3, NSL1, NXT2, OLFML3, OSTC, OXR1, PAMR1, PCDH15, PCSK5, PCYOX1L, PDCL3, PDE12, PDIK1L, PDPK1,
PHB2, PLA2G7, PLAC8, PLEKHO1, PLVAP, PNPLA7, POLL, PPFIBP2, PPM1K, PSME3IP1, PTPRA, PXDC1, QTRT2, RAB3GAP2, RAB8B, RALGAPA1, RAP2A, RASSF4, RB1CC1, RBBP9, RC3H2, REM1, RNF213, RNPEPL1, RORC,
RSL24D1, S1PR4, SDHAF3, SEC61A1, SEPTIN10, SIGLEC10, SIGLEC7, SLAMF6, SLAMF7, SLC25A37, SLC35F2, SLC9A9, SLIRP, SMC2, SMIM8, SMOC2, SPINK8, STK16, STRADA, SYDE2, SYTL2, TADA2A, TAOK3, TBC1D23, TBX10,
TBX6, TIGIT, TIPE2, TIRAP, TM2D3, TMEM107, TMEM138, TMEM60, TMUB1, TNFRSF11A, TNFRSF17, TNFSF11, TNFSF13B, TRAPPC6B, TRIB1, TRIM34, TRIM56, TRMT2B, TXNDC5, UBTD2, VPS29, YIF1B, ZDHHC18, ZDHHC4, ZFP62,
ZNF382, ZNF514, ZNF589, ZNF641, ZNF75D, ZNF831, ZNF844
